Organism: Mus musculus
Source: Mouse Genome Informatics, Mammalian Phenotype annotations of single-gene genotypes

Genes whose perturbation gives this phenotype (1):
- Ptger4 (prostaglandin E receptor 4 (subtype EP4)): Ptger4<tm1Bhk>/Ptger4<tm1Bhk> PMID:9363893

Phenotype: decreased pulmonary vascular resistance
less than the normal force opposing blood flow in the lung blood vessels
Identifier: MP:0003035
Synonyms: reduced pulmonary vascular resistance
Parent terms: is a abnormal pulmonary vascular resistance
